Phenotype: Distal joint hypermobility
Species: Homo sapiens
Database: Human Phenotype Ontology gene annotations
Description: Lack of stability of a distal joint (e.g., finger).
Identifier: HP:0020152
Synonyms: Distal joint laxity
Parent terms: is a Small joint hypermobility

Genes with this phenotype in their diseases (13):
- COMP (cartilage oligomeric matrix protein): Pseudoachondroplasia (ORPHA:750, frequent)
- CRELD1 (CRELD disulfide isomerase 1): Jeffries-Lakhani neurodevelopmental syndrome (OMIM:620771, 1/18)
- COL6A1 (collagen type VI alpha 1 chain): Ullrich congenital muscular dystrophy 1A (OMIM:254090)
- PLOD1 (procollagen-lysine,2-oxoglutarate 5-dioxygenase 1): Kyphoscoliotic Ehlers-Danlos syndrome due to lysyl hydroxylase 1 deficiency (ORPHA:1900, occasional)
- COL6A3 (collagen type VI alpha 3 chain): Ullrich congenital muscular dystrophy 1C (OMIM:620728, 5/5)
- ALG2 (ALG2 alpha-1,3/1,6-mannosyltransferase): congenital myasthenic syndrome 14 (OMIM:616228, 3/5)
- KLHL20 (kelch like family member 20): neurodevelopmental disorder with early-onset seizures, facial dysmorphism, and behavioral abnormalities (OMIM:621390, 4/14)
- C1S (complement C1s): Periodontal Ehlers-Danlos syndrome (ORPHA:75392, occasional)
- CNKSR2 (connector enhancer of kinase suppressor of Ras 2): intellectual developmental disorder, X-linked, syndromic, Houge type (OMIM:301008, 1/1)
- COL13A1 (collagen type XIII alpha 1 chain): congenital myasthenic syndrome 19 (OMIM:616720, 2/3)
- PYROXD1 (pyridine nucleotide-disulphide oxidoreductase domain 1): myofibrillar myopathy 8 (OMIM:617258, 2/9)
- C1R (complement C1r): Periodontal Ehlers-Danlos syndrome (ORPHA:75392, occasional)
- COL12A1 (collagen type XII alpha 1 chain): Myopathic Ehlers-Danlos syndrome (ORPHA:536516, frequent); Bethlem myopathy 2 (OMIM:616471, 1/1)
